H3K4me1 mononuclear cell hg19
Homo sapiens, Enrichr library ENCODE Histone Modifications 2015

Set type: genes marked by a histone modification in a cell type, from ChIP-seq
Resource: http://genome.ucsc.edu/ENCODE/downloads.html

Genes (2000):
AADAT, AARD, ABCA15P, ABCA17P, ABCC13, ABCC3, ABCG1, ABHD1, ABHD12B, ABHD14B, ABHD17A, ABLIM3, ABR, ACBD7, ACKR3, ACOT12, ACOT4, ACOXL, ACSM5, ACTL10, ACTRT3, ADAM28, ADAM32, ADAMDEC1, ADAMTS14,
ADAMTS3, ADAMTS5, ADAMTS6, ADAR, ADCY3, ADCY5, ADCY6, ADCY7, ADGRD1, ADGRE1, ADH1C, ADIPOR1, ADM, ADORA2A-AS1, ADRA2B, AGBL2, AGBL3, AHCY, AJM1, AK3, AK8, AKT3, ALDH1A2, ALDOC, ALK,
ALOX15B, ALOX15P1, ALOX5AP, ALX3, AMBRA1, AMER2, AMPD3, AMT, ANGPT1, ANGPTL6, ANK3, ANKDD1A, ANKLE1, ANKRD19P, ANKRD22, ANKRD24, ANKRD45, ANKRD46, ANKRD53, ANXA2P2, AOX1, AOX2P, AP4S1, APOBEC3A, APOBEC4,
APOC1, APOC1P1, APOL1, APOL2, APP, AQP9, ARGFXP2, ARHGAP27P1, ARHGAP29, ARHGAP9, ARHGEF11, ARHGEF26, ARHGEF26-AS1, ARK2C, ARL11, ARMC3, ARMCX1, ARMCX5, ARMCX6, ARPIN, ARPIN-AP3S2, ARSJ, ASAP1-IT1, ASB2, ASCC1,
ASNS, ATN1, ATOH1, ATOH7, ATP12A, ATP5MC2, ATP6V0CP3, ATP6V0E1, ATP6V0E2, ATP6V1C2, ATP6V1G2, ATP6V1G3, ATP8B4, ATP8B5P, AVPR2, AZU1, B3GALT2, B3GNT3, B3GNT8, B3GNT9, B4GALNT1, B4GALT3, BAALC-AS2, BACE1, BAK1,
BANK1, BARHL2, BAZ2A, BBC3, BBS1, BBS7, BCAM, BCAP29, BCL11A, BCL2, BCL2L14, BCL2L15, BCO2, BCRP2, BDNF, BEND4, BEX1, BFSP1, BHLHE22, BICDL3P, BIVM, BLVRB, BMP2, BMP3, BMP6,
BNC2, BORCS7, BORCS7-ASMT, BRF1, BSG, BSPRY, BTBD8, BTLA, C10orf55, C10orf67, C10orf95, C12orf42, C12orf56, C14orf39, C18orf54, C1QL3, C1QL4, C1QTNF2, C1QTNF3, C1R, C20orf204, C22orf15, C2CD4A, C2CD4B, C3orf62,
C4BPA, C4orf36, C5AR2, C5orf24, C6orf132, C8G, C8orf76, C9orf50, CA12, CA13, CA3, CA4, CABCOCO1, CABP1, CACNA1C, CACNA1G, CACNB3, CACTIN-AS1, CADM1, CALB2, CALCOCO2, CALCRL, CALHM3, CALHM6, CAMP,
CAND2, CAPG, CAPS2, CARD6, CASP10, CASP7, CATIP, CATSPERD, CATSPERZ, CAV2, CAVIN1, CAVIN3, CBLN3, CC2D2A, CCDC106, CCDC117, CCDC141, CCDC146, CCDC162P, CCDC169, CCDC169-SOHLH2, CCDC170, CCDC175, CCDC181, CCDC186,
CCDC22, CCDC39, CCDC78, CCDC85A, CCDC9, CCL19, CCL2, CCL22, CCL24, CCL4, CCL8, CCN3, CCNB1IP1, CCNDBP1, CCNJL, CCNP, CCR10, CCR3, CCR5, CCR7, CD101, CD1B, CD2, CD200, CD22,
CD28, CD300LD, CD38, CD3E, CD7, CD72, CD79A, CD79B, CD80, CD83, CD84, CD8A, CDC14B, CDC25B, CDCP2, CDH12, CDH17, CDK14, CDK20, CDK2AP1, CDKL1, CDKN2A-AS1, CDKN2B, CDRT15P3, CEACAM1,
CEACAM8, CECR2, CECR7, CEMP1, CENPS, CENPS-CORT, CEP85L, CERKL, CES1, CES3, CETN4P, CFAP144, CFAP161, CFAP221, CFAP251, CFAP263, CFAP300, CFAP45, CFAP52, CFAP69, CFAP95, CFAP97D1, CFD, CFH, CGREF1,
CHAF1B, CHDH, CHEK1, CHGB, CHI3L1, CHI3L2, CHMP4C, CHP2, CHRNA6, CHRNB1, CHRNE, CHST6, CIART, CIB3, CIBAR1-DT, CILP2, CIMIP2C, CIZ1, CKB, CKMT2, CLBA1, CLCN4, CLDN12, CLDN6, CLDND1,
CLEC10A, CLEC17A, CLEC6A, CLIC2, CLINT1, CLIP3, CLNK, CLSTN2, CLUL1, CLXN, CMKLR1, CMTM3, CNN2, CNNM1, CNR1, CNRIP1, CNTD1, CNTNAP1, COA3, COL19A1, COL23A1, COL9A2, COLGALT2, COMMD7, COMTD1,
CORO7, CORO7-PAM16, COX6C, COXFA4L3, CPE, CPNE4, CPNE5, CPT1C, CPT2, CPVL, CRABP2, CREB3L1, CREG2, CRIP3, CRISPLD1, CRLF2, CROCC, CRYBB1, CRYGD, CSF1R, CSF2RA, CSF3R, CSGALNACT1, CSMD3, CSNK1E,
CSRNP2, CSRP2, CST6, CTF1, CTPS1, CTSF, CTSL, CTSS, CTSW, CTTNBP2, CTXN1, CUL5, CXCL17, CXCL8, CXCR1, CXCR3, CXCR6, CYB561, CYB5R2, CYP20A1, CYP24A1, CYP26A1, CYP27A1, CYP2J2, CYP39A1,
DAB2, DALRD3, DAPK3, DAW1, DBIL5P, DBNDD2, DBP, DCAF13, DCLK2, DCLRE1C, DCPS, DCSTAMP, DDX28, DEFA10P, DEFB1, DEFB129, DES, DGCR5, DHDH, DHX40, DIRAS2, DIRC3, DKFZp451B082, DKK1, DKKL1,
DLEC1, DLEU7, DLG2, DLG3, DLGAP2, DLK2, DLL3, DLX1, DLX4, DLX5, DLX6, DMRT2, DMRTA2, DNAAF2, DNAAF3, DNAH10, DNAH11, DNAH12, DNAH14, DNAH3, DNAH6, DNAH7, DNAI1, DNAI3, DNAJB12,
DNAJC15, DNAJC22, DNAJC5B, DNAJC6, DNMT3A, DOCK6, DOHH, DPM3, DPP4, DPPA4, DPRXP4, DPY19L2P3, DRC1, DRC11, DRC12, DRC5, DRC7, DRC8, DSC2, DUS3L, DUSP19, DUSP26, DYDC1, DYDC2, DYNLT5,
DYSF, DZIP1, DZIP1L, EBF1, ECM2, ECPAS, ECRG4, EDARADD, EDN1, EFCAB10, EFCC1, EFEMP2, EFNB2, EGFEM1P, EGR4, EHD2, EHD3, EHF, EIF2B3, EIF4E, ELAVL4, ELK4, ELMO1, ELMOD1, ELOVL4,
EML2, EML6, EMX2, ENKUR, ENO3, ENTPD3, EPB41L4A-AS1, EPCAM, EPDR1, EPHB1, EPHB3, EPN3, EPOR, EPS8L1, ERAP2, ERG, ERICH3, ERLN, ERP27, ERVFRD-1, ERVMER34-1, ESR1, ESRP1, ETFBKMT, ETNPPL,
ETV2, ETV3L, ETV4, EVA1B, EVPLL, EXD1, EXOSC5, EXT2, EXTL2, F13A1, F2RL3, F5, FA2H, FABP3, FAIM, FAM120A2P, FAM13A, FAM169A, FAM171A2, FAM184B, FAM215A, FAM217B, FAM218A, FAM221B, FAM222B,
FAM234B, FAM3B, FAM3D, FAM47E-STBD1, FAR2, FAS-AS1, FASLG, FAXDC2, FBP1, FBXL15, FBXL2, FBXO16, FBXO41, FBXO43, FBXO47, FCGBP, FCRL2, FCRL5, FCRL6, FCRLA, FDX2, FER, FER1L6-AS1, FGD3, FGF5,
FGF8, FGFBP3, FGFR1, FGL2, FHAD1, FHL1, FHOD3, FIBCD1, FIRRM, FITM2, FKBP10, FKSG29, FLII, FLJ35946, FLJ43390, FLNC, FLRT2, FLT1, FNDC11, FNDC4, FNDC5, FOLR2, FOXC2, FOXD4L1, FOXJ3,
FOXQ1, FREM3, FRMD4B, FRRS1, FSBP, FSD1, FSTL1, FUCA2, FUT6, FUT7, FXN, FXYD1, FXYD7, FZD6, FZD8, GABRB2, GABRR1, GAD1, GADL1, GALNT14, GARIN2, GAS2, GATA4, GATA6, GATM,
GBP1, GCFC2, GCM2, GCSAM, GDF3, GDPD1, GEMIN8P4, GFI1B, GGA3, GHDC, GHSR, GIMAP6, GIPC2, GJC1, GJC3, GLDC, GLIDR, GLIPR1L1, GLRX2, GLT8D2, GLYATL1, GMNC, GNA15, GNAO1-AS1, GNAT1,
GNG11, GNG12, GNG4, GOLM1, GOLT1A, GORASP2, GP1BA, GP1BB, GPA33, GPBAR1, GPC2, GPD1L, GPD2, GPHN, GPI, GPR135, GPR137, GPR141, GPR174, GPR21, GPR31, GPR33, GPR34, GPR55, GPR62,
GPRASP3, GPRC5A, GPRC5C, GPX3, GPX8, GREB1, GRHL2, GRHL3, GRIA4, GRIN2D, GSDMB, GSDMC, GSDME, GSPT1, GSR, GSTM3, GSTO1, GTF3C3, GUCY1A1, GUCY1B2, GUSBP5, GZMA, H3C6, H4C13, H4C16,
H4C4, HAMP, HAND2, HAP1, HAPLN3, HAUS7, HBM, HBQ1, HCAR1, HCCAT5, HCG26, HCG4, HDDC2, HERC6, HES5, HFE, HFM1, HHAT, HHLA2, HIC1, HJURP, HK2, HLA-DRB5, HLF, HMSD,
HNMT, HOATZ, HOPX, HOXA6, HOXA9, HOXB13, HOXB7, HOXC9, HOXD1, HOXD11, HOXD9, HPDL, HPGD, HPGDS, HPN, HPSE, HS3ST3B1, HSD17B14, HSD17B4, HSD3B7, HSD52, HSF4, HSF5, HSPB1, HSPB6,
HTR2A, HTR2C, HTRA4, HYMAI, ICA1, IDO1, IER3, IFI30, IFI35, IFI44L, IFITM3, IFNA14, IFNA2, IFNB1, IFT43, IGF1, IGF2BP2-AS1, IGFBP6, IGSF9, IKBKG, IKZF3, IKZF4, IL12RB1, IL12RB2, IL15RA,
IL17RB, IL17RC, IL17RE, IL18BP, IL1A, IL1B, IL20RA, IL23A, IL27RA, IL2RA, IL31RA, IL7R, ILDR1, INA, INAVA, INPP5B, IPCEF1, IRAK2, IRF6, IRS1, ISLR2, ITGAX, ITGB8, ITM2A, IVD,
JAG1, JAM2, KANK3, KASH5, KAT2A, KATNAL2, KCNA1, KCNA2, KCND1, KCNH4, KCNJ15, KCNK15, KCNK17, KCNMB1, KCNN1, KCNN4, KCNT1, KCNT2, KCTD8, KDELR3, KDM6B, KIAA1614, KIR3DX1, KIRREL1, KIT,
KLC3, KLF9, KLHDC9, KLHL35, KLRG2, KMO, KRABD1, KRT19, KRT8, KRTAP12-4, KRTAP4-2, KY, LAIR1, LAMA2, LAMA3, LAMB1, LAYN, LBX1-AS1, LCK, LDHD, LDLR, LENG9, LGALS2, LGALS8, LGALS9B,
LGALS9C, LGR5, LHFPL1, LILRA1, LILRA3, LILRA5, LIME1, LINC00102, LINC00114, LINC00299, LINC00324, LINC00336, LINC00515, LINC00589, LINC00652, LINC00685, LINC01011, LINC02694, LINC02875, LINC02897, LINC02908, LINC02914, LINC03033, LINC03040, LITAF,
LKAAEAR1, LMCD1, LMNA, LMO1, LMTK3, LNX1, LOC100128071, LOC100128640, LOC100129046, LOC100129620, LOC100129845, LOC100130231, LOC100130298, LOC100130357, LOC100131234, LOC100131347, LOC100131366, LOC100131733, LOC100132215, LOC100132891, LOC100270746, LOC100270804, LOC100287216, LOC100287314, LOC100287616,
LOC100288428, LOC100288748, LOC100289178, LOC100306975, LOC100498859, LOC100499227, LOC100505478, LOC100505622, LOC100505658, LOC100505687, LOC100505702, LOC100505715, LOC100506068, LOC100506229, LOC100506385, LOC100506409, LOC100506779, LOC100506783, LOC100506939, LOC100506994, LOC100507050, LOC100507173, LOC100507218, LOC100507346, LOC100507401,
LOC100507424, LOC100507582, LOC100507588, LOC100652791, LOC100652846, LOC144481, LOC145663, LOC149086, LOC150568, LOC151475, LOC151534, LOC152742, LOC154092, LOC200261, LOC201477, LOC283194, LOC283392, LOC283403, LOC283404, LOC283731, LOC284751, LOC284798, LOC284837, LOC285375, LOC285626,
LOC285972, LOC286189, LOC286467, LOC339529, LOC344595, LOC375295, LOC387646, LOC388553, LOC389705, LOC400027, LOC400084, LOC400548, LOC400550, LOC400958, LOC401022, LOC401109, LOC440028, LOC440356, LOC440461, LOC440700, LOC442421, LOC494558, LOC550643, LOC643037, LOC643733,
LOC643770, LOC643923, LOC644189, LOC644248, LOC645434, LOC646999, LOC653653, LOC728084, LOC728175, LOC728739, LOC730101, LOC730102, LOC79015, LOC91450, LOC93432, LONRF2, LONRF3, LOXL3, LPAR2, LPAR3, LRAT, LRFN2, LRFN3, LRGUK, LRIG3,
LRP2, LRP6, LRRC17, LRRC2, LRRC23, LRRC36, LRRC4, LRRC49, LRRC70, LRRC73, LRRIQ1, LSM12, LSM5, LTC4S, LURAP1, LURAP1L, LVRN, LXN, LYNX1, LYPD3, LYPD5, LYPD6, LYPD6B, LYZ, MACC1,
MACROH2A2, MAF, MAGED2, MAGI2-AS3, MANSC1, MAP10, MAP4K1, MAP7, MAP7D2, MAPKAPK5-AS1, MAPRE2, MARCHF4, MARK2P9, MARVELD2, MAST4, MATK, MATN2, MBNL2, MBOAT4, MCF2L2, MCOLN3, MDFIC, MDS2, ME3, MECOM,
MED24, MEI1, MEIOC, MEIS2, MELTF, MESP1, MESP2, MEST, MET, METTL24, MFAP4, MFSD2A, MFSD2B, MFSD8, MGC16703, MGP, MGST1, MINPP1, MIR101-1, MIR101-2, MIR1204, MIR1207, MIR1238, MIR1282, MIR129-2,
MIR1304, MIR1307, MIR138-2, MIR141, MIR143, MIR145, MIR1469, MIR146B, MIR148A, MIR152, MIR17, MIR181A2HG, MIR181B2, MIR18A, MIR1908, MIR1914, MIR193A, MIR1976, MIR199B, MIR19A, MIR2277, MIR2355, MIR23A, MIR2682, MIR27A,
MIR3136, MIR3138, MIR3143, MIR3153, MIR3165, MIR3173, MIR3191, MIR3199-1, MIR3199-2, MIR320C1, MIR345, MIR34B, MIR3621, MIR3648-1, MIR3651, MIR3663, MIR3680-1, MIR3692, MIR3714, MIR375, MIR378D2, MIR3912, MIR3913-1, MIR3913-2, MIR3939,
MIR3941, MIR4263, MIR4278, MIR4279, MIR4323, MIR4426, MIR4434, MIR4437, MIR4443, MIR4461, MIR4462, MIR4473, MIR4505, MIR4524A, MIR4634, MIR4648, MIR4664, MIR4675, MIR4683, MIR4706, MIR4710, MIR4727, MIR4729, MIR4733, MIR4740,
MIR4748, MIR4757, MIR4772, MIR4777, MIR4783, MIR4784, MIR4792, MIR4797, MIR5047, MIR505, MIR550A1, MIR550B1, MIR596, MIR618, MIR647, MIR650, MIR663A, MIR766, MIR9-2, MIRLET7A1, MIRLET7G, MISO1, MKLN1, MKRN1, MLF1,
MLH3, MLXIPL, MMP19, MMP7, MMP8, MMRN1, MNAT1, MNMIP1, MNS1, MOB3B, MOGAT1, MOGAT3, MON1A, MORC2, MORF4L2, MORN4, MORN5, MOS, MOXD1, MPG, MPP2, MPP7, MPPED2, MPZL2, MR1,
MRGPRX2, MROCKI, MRPL42, MRS2, MS4A3, MS4A6A, MSS51, MST1, MST1P2, MST1R, MSX1, MSX2P1, MT1DP, MT1E, MT1L, MT1M, MT3, MTARC2, MTCL3, MTMR6, MTMR9LP, MUC1, MUCL1, MXD3, MYBPH,
MYH10, MYO1B, MYOM2, MYZAP, NAA50, NAALAD2, NAE1, NAP1L5, NAPSA, NBPF10, NCALD, NCAM1, NDP, NDST3, NDUFA8, NDUFC2, NDUFC2-KCTD14, NECAB1, NECAP2, NEFM, NEIL1, NEK3, NEK6, NES, NEURL1,
NEURL3, NEUROD4, NEUROG2, NEUROG3, NEXN, NFATC2, NFATC4, NFKBIL1, NHSL1, NIBAN2, NIBAN3, NIPAL1, NIPAL2, NIPAL4, NKAPL, NKX2-2, NKX2-3, NKX6-1, NLRC3, NLRC4, NLRC5, NLRP3, NME5, NME9, NOL12,
NPDC1, NPEPL1, NPHP1, NPL, NPM2, NPR1, NPR3, NPY1R, NR1D1, NR1I2, NR2E1, NR2F1, NR2F1-AS1, NR4A1, NRG2, NRG4, NRN1, NSD1, NSFL1C, NSUN7, NT5C, NT5E, NTF3, NTN3, NTRK2,
NTRK3, NUAK1, NUDT13, NUPR1, NWD1, NXPH1, NXPH4, OAZ3, OCLN, OCSTAMP, ODF2, OLAH, OLIG1, OLIG3, OLR1, OR10P1, OR1F2P, OR52K2, OSBPL10, OSCP1, OSGIN2, OTOP2, OTUB1, OVOL2, OXER1,
OXGR1, OXT, P2RX6, P2RX6P, P2RY11, P2RY12, P3H3, P3H4, PABPN1, PACRG, PAH, PALM3, PAM, PAM16, PAPLN, PAQR7, PAQR9, PARM1, PARP12, PARP8, PARVG, PATL2, PAWR, PAX6, PBK,
PCBD1, PCDH10, PCDHGB3, PCDHGB7, PCDHGC4, PCLO, PCOLCE2, PCP4L1, PDCD1, PDCD1LG2, PDE1B, PDGFRL, PDIA5, PDRG1, PDX1, PDZD9, PDZRN4, PEAK3, PELO, PER3, PERP, PEX2, PF4V1, PGA3, PGAM2,
PGM3, PGRMC2, PHC3, PHETA2, PHF8, PHGDH, PHLDB3, PIERCE1, PIGO, PIK3C2B, PIK3R6, PIPOX, PITX3, PKIG, PLA2G2D, PLA2G7, PLA2R1, PLAAT3, PLCD1, PLCXD1, PLEK2, PLEKHB1, PLEKHN1, PLLP, PLP2,
PLPP3, PLXDC1, PLXNA4, PLXNB1, PNMA8A, PNMT, PNPLA2, PODNL1, POGLUT2, POLE2, POLR1G, POLR2B, PON3, POPDC1-AS1, POU2AF1, POU2AF3, POU4F1, PPCDC, PPIC, PPM1E, PPP1R13L, PPP1R1A, PPP1R1B, PPP1R36, PPP1R3B,
PPP1R3C, PPP1R42, PPP1R9A, PPT1, PRCD, PRDM13, PRDM5, PREX2, PRKCG, PRL, PROCR, PRR15, PRR18, PRSS35, PRSS36, PRTN3, PRX, PRXL2A, PSCA, PSMG2, PSTK, PTCH1, PTCH2, PTGER1, PTGR1,
PTGS2, PTH2R, PTK6, PTPRF, PTX3, PVR, PVRIG, PYCR1, PYGM, PYGO1, PYROXD2, QPCT, QRFP, RAB19, RAB27B, RAB3B, RAB3C, RAD21L1, RAD51C, RAD51D, RAET1E, RAET1K, RAET1L, RAI14, RAPGEF2,
RAPGEFL1, RARS1, RASAL1, RASD1, RASD2, RASGRP4, RASL11A, RASSF1, RASSF6, RAX, RBAK, RBAK-RBAKDN, RBBP9, RBM11, RBM12B-AS1, RBM20, RBM6, RBMS3, RBP4, RCAN2, RCN1, RDH12, RDH13, RDH5, RDM1,
REC8, REM1, RENBP, RERG, RGS22, RHBG, RHOC, RIBC1, RIBC2, RIF1, RILP, RIN1, RIN2, RIOX1, RIPK3, RLN1, RLN2, RNASE2CP, RNASE3, RNASEH2B, RNASEL, RNF144B, RNF150, RNF152, RNF180,
RNF182, RNF207, RNF43, ROR2, RPE65, RPGRIP1L, RPH3AL, RPL11, RPS27A, RPS6KA2, RPSAP52, RPTN, RRAD, RRM2, RSAD2, RSPH4A, RTEL1, RTEL1-TNFRSF6B, RTL3, RTL5, RTL8B, RTN1, RTN4RL1, RTN4RL2, RUBCNL,
RUNX2, RUSC1, S100A10, S100A3, SACS, SAMD11, SAMD13, SAMD3, SAMD4A, SARM1, SAT2, SATB1, SBNO2, SCAND1, SCARNA13, SCARNA16, SCIMP, SCIN, SCNN1A, SCRN1, SCUBE3, SDC1, SDC2, SDHAF3, SDR42E1,
SDS, SEC22B, SELENOP, SELL, SEMA6B, SEPTIN1, SERINC4, SERP2, SERPINB2, SERPINB6, SERPINE1, SERPINH1, SERTAD4-AS1, SFRP2, SFT2D3, SFTPB, SFTPD, SGK1, SH3BGRL2, SH3BP5, SH3GL3, SHISA2, SHISAL2B, SHLD1, SHMT2,
SHROOM1, SHROOM4, SHTN1, SIAE, SIGLEC15, SIGLEC17P, SIGLEC6, SIRAL2, SIRPG, SIX4, SIX6, SLA2, SLAMF6, SLAMF7, SLAMF9, SLC12A5, SLC13A3, SLC14A2, SLC16A14, SLC19A3, SLC1A4, SLC22A20P, SLC22A31, SLC23A2, SLC25A22,
SLC25A27, SLC25A35, SLC26A10P, SLC26A5, SLC26A8, SLC27A2, SLC28A3, SLC2A11, SLC2A4, SLC33A2, SLC35C1, SLC38A7, SLC43A3, SLC45A4, SLC49A3, SLC61A1, SLC67A1, SLC6A16, SLC6A20, SLC6A4, SLC7A7, SLC8A1, SLC8A3, SLC9A2, SLC9B2,
SMAD5-AS1, SMC1B, SMIM10, SMIM3, SMPDL3A, SMPDL3B, SNAI1, SNHG28, SNIP1, SNORA14A, SNORA18, SNORA27, SNORA37, SNORA3A, SNORA40, SNORA44, SNORA65, SNORA69, SNORA71D, SNORA71E, SNORA84, SNORD110, SNORD18A, SNORD1B, SNORD1C,
SNORD24, SNORD44, SNORD52, SNORD56B, SNORD58A, SNORD65, SNORD77, SNORD81, SNORD82, SNORD89, SNORD97, SNUPN, SNX12, SNX15, SOAT2, SOX2, SOX21, SOX30, SPACA9, SPAG1, SPAG4, SPAG6, SPATA12, SPATA17, SPATA4,
SPATA41, SPATA6L, SPATC1, SPATS1, SPEF1, SPINT1, SPNS3, SPOCD1, SPON1, SPOP, SPP1, SPRY4, SPTA1, SPTBN4, SPTBN5, SPTSSB, SRA1, SRGAP1, SRI, SRSF8, SSPN, SSR2, ST14, ST20-AS1, ST6GALNAC2,
STAG3, STAP1, STAP2, STAT4, STEAP1, STEAP1B, STEAP2, STON1-GTF2A1L, STOX2, STPG1, STXBP5L, STXBP6, STYK1, SUCNR1, SULF2, SULT1A2, SULT1B1, SULT1C4, SUMF1, SUOX, SUSD3, SV2B, SYCE2, SYNE1, SYNM,
SYNPO2, SYPL2, SYT12, SYT14, SYT6, TAFA4, TAMALIN, TARM1, TAX1BP1, TBATA, TBCEL, TBL1X, TBR1, TBX1, TBX20, TBXT, TC2N, TCEA3, TCEAL5, TCF24, TCL6, TCN1, TCP11, TCTN2, TEF,
TEKT3, TENM4, TESMIN, TEX9, TFAP2C, TFEB, TFEC, TFPI, TGFB3, TGFBI, TGIF1, THAP10, THBD, THBS3, THG1L, THRA, THSD1, TIFAB, TIGIT, TIMCC, TIMM50, TIPE2, TKT, TLCD2, TLCD4-RWDD3,
TLE6, TLR10, TLR9, TLX1, TLX1NB, TM2D1, TM7SF2, TMC4, TMC7, TMEM101, TMEM106C, TMEM132E-DT, TMEM144, TMEM145, TMEM14EP, TMEM156, TMEM176B, TMEM202, TMEM232, TMEM237, TMEM242, TMEM272, TMEM45A, TMEM63C, TMEM98,
TMOD1, TMPRSS13, TNFAIP8L2-SCNM1, TNFRSF10D, TNFRSF8, TNFRSF9, TNFSF14, TNFSF18, TOB1, TOM1, TOM1L1, TOR1AIP2, TP53I3, TPH2, TPM1, TPM2, TPM3, TRAPPC9, TRDMT1, TREML2, TREX1, TRIM3, TRIM46, TRIM58, TRIM6,
TRIM61, TRIM9, TRIP6, TRIQK, TRO, TRPM2, TSACC, TSHR, TSPAN12, TSPAN13, TSPAN19, TSSK3, TSSK6, TTC16, TTC19, TTC39A, TTC39C, TTL, TTLL10, TTLL11, TTLL13, TTPA, TUBB2B, TUBG2, TUSC1,
TXNDC15, TXNRD1, TYMS, UBASH3A, UBXN2B, UCHL1, UCN2, UGT3A2, UGT8, UHMK1, UHRF1, UMODL1, UMODL1-AS1, UNC119B, UNG, UPB1, USH1G, USP2, USP40, USP47, UTS2B, UTY, VAC14, VAMP8, VASH2,
VASN, VGF, VGLL4, VHL, VILL, VNN2, VPREB1, VPS37B, VSIG2, VTRNA1-1, VTRNA1-3, VTRNA2-1, VWA2, VWCE, WASH2P, WDR17, WDR36, WDR38, WDR41, WFDC1, WFDC10A, WFDC21P, WHAMM, WIF1, WNT5A,
WSCD2, XKR5, XYLB, YPEL4, ZAR1, ZBBX, ZBED2, ZBTB14, ZBTB8A, ZC3HAV1L, ZCCHC12, ZDBF2, ZDHHC1, ZFP69B, ZFPM2, ZFTRAF1, ZG16B, ZHX1, ZIC3, ZIC5, ZMYND10, ZMYND11, ZMYND15, ZNF114, ZNF177,
ZNF204P, ZNF23, ZNF232, ZNF257, ZNF283, ZNF334, ZNF35, ZNF354B, ZNF365, ZNF415, ZNF433, ZNF436, ZNF483, ZNF485, ZNF488, ZNF518A, ZNF530, ZNF532, ZNF559, ZNF563, ZNF587, ZNF593, ZNF599, ZNF620, ZNF624,
ZNF628, ZNF641, ZNF662, ZNF682, ZNF683, ZNF688, ZNF700, ZNF704, ZNF714, ZNF75A, ZNF75D, ZNF777, ZNF814, ZNF826P, ZNF833P, ZNF85, ZNF860, ZNG1A, ZNRF2, ZNRF2P1, ZP3, ZPBP, ZPBP2, ZSCAN23, ZSWIM2
